Temelastine H1-Antihistamine Action
Mus musculus, PathWhiz, Enrichment Map gene sets

Identifier: PW063837
Note: members projected from human orthologs

Genes (8):
- Gnaq (guanine nucleotide binding protein, alpha q polypeptide)
- Gnb1 (guanine nucleotide binding protein (G protein), beta 1)
- Gng2 (guanine nucleotide binding protein (G protein), gamma 2)
- Hrh1 (histamine receptor H1)
- Itpr1 (inositol 1,4,5-trisphosphate receptor 1)
- Nfkb1 (nuclear factor of kappa light polypeptide gene enhancer in B cells 1, p105)
- Plcb1 (phospholipase C, beta 1)
- Prkcb (protein kinase C, beta)
